Organism: Homo sapiens
Source: miEAA, NPInter precursor

microRNAs (1):
hsa-mir-210

microRNA set: hsa-miR-885-3p
